# Podocyte Foot Process Effacement MP:0008140

Organism: Mus musculus
Source: Enrichr library MGI Mammalian Phenotype Level 4 2024
Set type: genes associated with a phenotype
Resource: http://www.informatics.jax.org/

Genes (34):
- Actn4 (actinin alpha 4)
- Ampd2 (adenosine monophosphate deaminase 2)
- Bcl2 (B cell leukemia/lymphoma 2)
- Clic5 (chloride intracellular channel 5)
- Col17a1 (collagen, type XVII, alpha 1)
- Col18a1 (collagen, type XVIII, alpha 1)
- Col4a1 (collagen, type IV, alpha 1)
- Col4a3 (collagen, type IV, alpha 3)
- Col4a4 (collagen, type IV, alpha 4)
- Col4a5 (collagen, type IV, alpha 5)
- Crim1 (cysteine rich transmembrane BMP regulator 1)
- Fas (Fas cell surface death receptor)
- Gne (glucosamine (UDP-N-acetyl)-2-epimerase/N-acetylmannosamine kinase)
- Gprc5a (G protein-coupled receptor, family C, group 5, member A)
- Grm1 (glutamate receptor, metabotropic 1)
- Gstk1 (glutathione S-transferase kappa 1)
- Hprt1 (hypoxanthine phosphoribosyltransferase 1)
- Itga1 (integrin alpha 1)
- Itsn2 (intersectin 2)
- Mafb (MAF bZIP transcription factor B)
- Magi2 (membrane associated guanylate kinase, WW and PDZ domain containing 2)
- Myh9 (myosin, heavy polypeptide 9, non-muscle)
- Myo9a (myosin IXa)
- Nphs1 (nephrosis 1, nephrin)
- Nphs2 (nephrosis 2, podocin)
- Pdss2 (prenyl (solanesyl) diphosphate synthase, subunit 2)
- Pik3c2a (phosphatidylinositol-4-phosphate 3-kinase catalytic subunit type 2 alpha)
- Rhpn1 (rhophilin, Rho GTPase binding protein 1)
- Rrm2b (ribonucleotide reductase M2 B (TP53 inducible))
- Sgpl1 (sphingosine phosphate lyase 1)
- THUMPD3-AS1
- Tnfaip2 (tumor necrosis factor, alpha-induced protein 2)
- Wt1 (WT1 transcription factor)
- Wtip (WT1 interacting protein)
